Organism: Canis lupus familiaris
Source: Gene Ontology annotations
Aspect: biological process
Evidence codes: IBA biological aspect of ancestor

Genes annotated directly (1):
- PTGR1 (prostaglandin reductase 1): involved in, IBA

GO term: leukotriene B4 metabolic process
The chemical reactions and pathways involving leukotriene B4, a leukotriene composed of (6Z,8E,10E,14Z)-eicosatetraenoic acid having (5S)- and (12R)-hydroxy substituents.
Identifier: GO:0036102
Synonyms: LTB4 metabolism
Parent terms: is a long-chain fatty acid metabolic process; is a leukotriene metabolic process; is a fatty acid derivative metabolic process
